negative regulation of T-helper 1 type immune response
Homo sapiens, Gene Ontology annotations

Any process that stops, prevents, or reduces the frequency, rate, or extent of a T-helper 1 type immune response.

Identifier: GO:0002826
Synonyms: down regulation of T-helper 1 type immune response; down-regulation of T-helper 1 type immune response; downregulation of T-helper 1 type immune response
Parent terms: is a negative regulation of adaptive immune response based on somatic recombination of immune receptors built from immunoglobulin superfamily domains; is a regulation of T-helper 1 type immune response
Regulates: negatively regulates T-helper 1 type immune response
Child terms with annotated genes: negative regulation of T-helper 1 cell differentiation (3)
Aspect: biological process
Evidence codes: IC inferred by curator; IDA direct assay; IEA electronic annotation; NAS non-traceable author statement

Genes annotated directly (12):
- EBI3 (Epstein-Barr virus induced 3): involved in, NAS PMID:34788131
- HAVCR2 (hepatitis A virus cellular receptor 2): involved in, IDA PMID:16286920; IEA
- IL12A (interleukin 12A): involved in, NAS PMID:34788131
- IL12RB2 (interleukin 12 receptor subunit beta 2): involved in, NAS PMID:34788131
- IL18 (interleukin 18): involved in, NAS PMID:35398099
- IL18BP (interleukin 18 binding protein): involved in, NAS PMID:35398099
- IL27RA (interleukin 27 receptor subunit alpha): involved in, NAS PMID:34788131
- IL33 (interleukin 33): involved in, IEA
- IL33R (interleukin 33 receptor): involved in, IEA
- IL6ST (interleukin 6 cytokine family signal transducer): involved in, NAS PMID:34788131
- LGALS9 (galectin 9): involved in, IDA PMID:16286920
- XCL1 (X-C motif chemokine ligand 1): involved in, IC PMID:10887101

Complexes and other annotated entities (5):
- Interleukin-18 decoy complex: involved in, NAS PMID:35398099
- Interleukin-35 receptor ligand type 1 complex: involved in, NAS PMID:34788131
- Interleukin-35 receptor ligand type 3 complex: involved in, NAS PMID:34788131
- Interleukin-35 receptor ligand type 2 complex: involved in, NAS PMID:34788131
- Interleukin-35 receptor ligand type 4 complex: involved in, NAS PMID:34788131

Further genes annotated to more specific terms (3):
- JAK3 (Janus kinase 3)
- ASCL2 (achaete-scute family bHLH transcription factor 2)
- TNFSF4 (TNF superfamily member 4)
